microRNA set: interleukin-17 receptor activity (GO:0030368)
Species: Homo sapiens
Database: miEAA, GO Annotations indirect mature

microRNAs (110):
hsa-miR-4649-3p hsa-miR-134-5p hsa-miR-940 hsa-miR-6808-5p hsa-miR-3136-5p hsa-miR-4439 hsa-miR-193b-3p hsa-miR-6888-3p hsa-miR-6819-3p hsa-miR-4329 hsa-miR-155-5p hsa-miR-3180-5p hsa-miR-7703 hsa-miR-4701-3p hsa-miR-335-5p hsa-miR-6846-3p hsa-miR-4731-5p hsa-miR-3664-5p hsa-miR-4722-3p hsa-miR-24-3p hsa-miR-5589-5p hsa-miR-92a-3p hsa-miR-4786-5p hsa-miR-498-5p hsa-miR-3116
hsa-miR-6858-5p hsa-miR-542-3p hsa-miR-4487 hsa-miR-7160-5p hsa-miR-6849-3p hsa-let-7b-5p hsa-miR-6727-3p hsa-miR-1976 hsa-miR-2467-3p hsa-miR-525-5p hsa-miR-3160-3p hsa-miR-4768-3p hsa-miR-6801-3p hsa-miR-135a-5p hsa-miR-4478 hsa-miR-181a-2-3p hsa-miR-4302 hsa-miR-4663 hsa-miR-4797-5p hsa-miR-520a-5p hsa-miR-1262 hsa-miR-661 hsa-miR-4251 hsa-miR-5586-3p hsa-miR-6720-5p
hsa-miR-3978 hsa-miR-5001-3p hsa-miR-766-3p hsa-miR-6893-5p hsa-miR-3150b-3p hsa-miR-4279 hsa-miR-10b-3p hsa-miR-5571-5p hsa-miR-4303 hsa-miR-605-3p hsa-miR-192-5p hsa-miR-6776-5p hsa-miR-6857-3p hsa-miR-2114-3p hsa-miR-3714 hsa-miR-4284 hsa-miR-4647 hsa-miR-20a-5p hsa-miR-215-5p hsa-miR-6823-3p hsa-miR-6855-3p hsa-miR-4689 hsa-miR-6787-3p hsa-miR-4722-5p hsa-miR-26b-5p
hsa-miR-6134 hsa-miR-6125 hsa-miR-6807-5p hsa-miR-6511a-5p hsa-miR-4513 hsa-miR-4793-3p hsa-miR-6736-5p hsa-miR-6761-5p hsa-miR-7854-3p hsa-miR-6810-3p hsa-miR-4772-3p hsa-miR-4653-5p hsa-miR-1910-3p hsa-miR-4738-3p hsa-miR-1827 hsa-miR-135b-5p hsa-miR-759 hsa-miR-3921 hsa-miR-140-3p hsa-miR-4662b hsa-miR-558 hsa-miR-508-5p hsa-miR-6752-3p hsa-miR-4426 hsa-miR-6877-3p
hsa-miR-4784 hsa-miR-6742-3p hsa-miR-3118 hsa-miR-6512-3p hsa-miR-375-3p hsa-miR-1207-3p hsa-miR-6747-3p hsa-miR-3120-5p hsa-miR-769-5p hsa-miR-7162-3p
